Organism: Homo sapiens
Source: Enrichr library Rummagene transcription factors
Set type: gene sets mined from supplementary tables of open-access papers
Resource: https://rummagene.com/

Genes (77):
- ACADL (acyl-CoA dehydrogenase long chain)
- ADRA1A (adrenoceptor alpha 1A)
- ANXA4 (annexin A4)
- APOE (apolipoprotein E)
- AQP11 (aquaporin 11)
- BDH1 (3-hydroxybutyrate dehydrogenase 1)
- CCDC169-SOHLH2 (CCDC169-SOHLH2 readthrough)
- CD81 (CD81 molecule)
- CGN (cingulin)
- COL18A1 (collagen type XVIII alpha 1 chain)
- DHRS11 (dehydrogenase/reductase 11)
- DTL (denticleless E3 ubiquitin protein ligase adapter)
- DUS1L (dihydrouridine synthase 1 like)
- EFR3A (EFR3 homolog A)
- EIF2B1 (eukaryotic translation initiation factor 2B subunit alpha)
- EPM2AIP1 (EPM2A interacting protein 1)
- ERBB2 (erb-b2 receptor tyrosine kinase 2)
- FBXO17 (F-box protein 17)
- FGFR2 (fibroblast growth factor receptor 2)
- FN3KRP (fructosamine 3 kinase related protein)
- GALR3 (galanin receptor 3)
- GAS2 (growth arrest specific 2)
- GLT8D1 (glycosyltransferase 8 domain containing 1)
- GNAZ (G protein subunit alpha z)
- GPT2 (glutamic--pyruvic transaminase 2)
- GPX1 (glutathione peroxidase 1)
- H1-0 (H1.0 linker histone)
- IGFBP4 (insulin like growth factor binding protein 4)
- INSL6 (insulin like 6)
- IRS1 (insulin receptor substrate 1)
- ITGA6 (integrin subunit alpha 6)
- L3MBTL4 (L3MBTL histone methyl-lysine binding protein 4)
- LGALS8 (galectin 8)
- LIMD1 (LIM domain containing 1)
- LRRC61 (leucine rich repeat containing 61)
- LUC7L3 (LUC7 like 3 pre-mRNA splicing factor)
- MAB21L2 (mab-21 like 2)
- MAMDC4 (MAM domain containing 4)
- MICAL2 (microtubule associated monooxygenase, calponin and LIM domain containing 2)
- NCOA4 (nuclear receptor coactivator 4)
- NEU4 (neuraminidase 4)
- NFYC (nuclear transcription factor Y subunit gamma)
- NHERF2 (NHERF family PDZ scaffold protein 2)
- NINJ2 (ninjurin 2)
- NOL3 (nucleolar protein 3)
- OCIAD2 (OCIA domain containing 2)
- PAQR9 (progestin and adipoQ receptor family member 9)
- PCK2 (phosphoenolpyruvate carboxykinase 2, mitochondrial)
- PHAX (phosphorylated adaptor for RNA export)
- PIGM (phosphatidylinositol glycan anchor biosynthesis class M)
- PLXNB1 (plexin B1)
- RAB4A (RAB4A, member RAS oncogene family)
- ROCK2 (Rho associated coiled-coil containing protein kinase 2)
- RPL10L (ribosomal protein L10 like)
- SEC14L4 (SEC14 like lipid binding 4)
- SFXN5 (sideroflexin 5)
- SLC19A1 (solute carrier family 19 member 1)
- SLC20A2 (solute carrier family 20 member 2)
- SLC2A9 (solute carrier family 2 member 9)
- SLC39A7 (solute carrier family 39 member 7)
- SLC44A2 (solute carrier family 44 member 2 (CTL2 blood group))
- SOHLH2 (spermatogenesis and oogenesis specific basic helix-loop-helix 2)
- SSB (small RNA binding exonuclease protection factor La)
- TCEA2 (transcription elongation factor A2)
- TMEM176A (transmembrane protein 176A)
- TMEM176B (transmembrane protein 176B)
- TMEM74 (transmembrane protein 74)
- TNFSF11 (TNF superfamily member 11)
- TOM1L1 (target of myb1 like 1 membrane trafficking protein)
- TRIM26 (tripartite motif containing 26)
- UBE4B (ubiquitination factor E4B)
- UPB1 (beta-ureidopropionase 1)
- YPEL1 (yippee like 1)
- ZC3H3 (zinc finger CCCH-type containing 3)
- ZIC4 (Zic family zinc finger 4)
- ZNF629 (zinc finger protein 629)
- ZNF880 (zinc finger protein 880)

Gene set: PMC10349775-432 2022 4445 MOESM1 ESM.pdf-14-NFE2L2 NFE2L2
Study: PMC10349775
